# ZNF763 (zinc finger protein 763)

Organism: Homo sapiens
Source: DoRothEA, low-confidence levels D and E
Confidence scale: A (highest, curated) to E (lowest, predicted from motifs or co-expression)

Confidence E, positive mode of regulation (136):
- ABHD14B (abhydrolase domain containing 14B)
- ABTB1 (ankyrin repeat and BTB domain containing 1)
- ACAD10 (acyl-CoA dehydrogenase family member 10)
- ACYP1 (acylphosphatase 1)
- ALDH6A1 (aldehyde dehydrogenase 6 family member A1)
- ARIH2OS (ARIH2 opposite strand lncRNA)
- ARV1 (ARV1 fatty acid homeostasis modulator)
- BDH1 (3-hydroxybutyrate dehydrogenase 1)
- BKGD (beta-keto-L-gulonate decarboxylase)
- BTBD8 (BTB domain containing 8)
- C11orf71 (chromosome 11 open reading frame 71)
- C14orf93 (chromosome 14 open reading frame 93)
- C5 (complement C5)
- C6orf163 (chromosome 6 open reading frame 163)
- C8orf44 (chromosome 8 putative open reading frame 44)
- CCDC28A (coiled-coil domain containing 28A)
- CCDC77 (coiled-coil domain containing 77)
- CREB3L4 (cAMP responsive element binding protein 3 like 4)
- CRIPAK
- DBT (dihydrolipoamide branched chain transacylase E2)
- DHTKD1 (dehydrogenase E1 and transketolase domain containing 1)
- DMAP1 (DNA methyltransferase 1 associated protein 1)
- DNAJC4 (DnaJ heat shock protein family (Hsp40) member C4)
- ERI2 (ERI1 exoribonuclease family member 2)
- ERMARD (ER membrane associated RNA degradation)
- ETFBKMT (electron transfer flavoprotein subunit beta lysine methyltransferase)
- FAHD2A (fumarylacetoacetate hydrolase domain containing 2A)
- FAXDC2 (fatty acid hydroxylase domain containing 2)
- FBXL20 (F-box and leucine rich repeat protein 20)
- FMO4 (flavin containing dimethylaniline monoxygenase 4)
- FUZ (fuzzy planar cell polarity protein)
- HEMK2 (HemK methyltransferase 2, ETF1 glutamine and histone H4 lysine)
- HNRNPAB (heterogeneous nuclear ribonucleoprotein A/B)
- IP6K2 (inositol hexakisphosphate kinase 2)
- ITFG2 (integrin alpha FG-GAP repeat containing 2)
- IZUMO4 (IZUMO family member 4)
- KBTBD3 (kelch repeat and BTB domain containing 3)
- LETMD1 (LETM1 domain containing 1)
- LIAS (lipoic acid synthetase)
- LPXN (leupaxin)
- MCCC1 (methylcrotonyl-CoA carboxylase subunit 1)
- MINDY1 (MINDY lysine 48 deubiquitinase 1)
- MKS1 (MKS transition zone complex subunit 1)
- MTHFSD (methenyltetrahydrofolate synthetase domain containing)
- NAPSA (napsin A aspartic peptidase)
- NEIL1 (nei like DNA glycosylase 1)
- NEK3 (NIMA related kinase 3)
- NFS1 (NFS1 cysteine desulfurase)
- NFYC (nuclear transcription factor Y subunit gamma)
- NHLRC3 (NHL repeat containing 3)
- NTMT1 (N-terminal Xaa-Pro-Lys N-methyltransferase 1)
- NUDT13 (nudix hydrolase 13)
- OARD1 (O-acyl-ADP-ribose deacylase 1)
- ORAI3 (ORAI calcium release-activated calcium modulator 3)
- OSGEPL1 (O-sialoglycoprotein endopeptidase like 1)
- PANX1 (pannexin 1)
- PATZ1 (POZ/BTB and AT hook containing zinc finger 1)
- PCBD2 (pterin-4 alpha-carbinolamine dehydratase 2)
- PFDN2 (prefoldin subunit 2)
- PIGV (phosphatidylinositol glycan anchor biosynthesis class V)
- POLD4 (DNA polymerase delta 4, accessory subunit)
- POLL (DNA polymerase lambda)
- PPM1K (protein phosphatase, Mg2+/Mn2+ dependent 1K)
- PPP1R3E (protein phosphatase 1 regulatory subunit 3E)
- PPRC1 (PPARG related coactivator 1)
- PROCA1 (protein interacting with cyclin A1)
- PTBP1 (polypyrimidine tract binding protein 1)
- PTCH1 (patched 1)
- PTPN18 (protein tyrosine phosphatase non-receptor type 18)
- RAD23A (RAD23 nucleotide excision repair protein A)
- RETREG3 (reticulophagy regulator family member 3)
- RNF135 (ring finger protein 135)
- RNF170 (ring finger protein 170)
- SEPSECS (Sep (O-phosphoserine) tRNA:Sec (selenocysteine) tRNA synthase)
- SETDB2 (SET domain bifurcated histone lysine methyltransferase 2)
- SFR1 (SWI5 dependent homologous recombination repair protein 1)
- SIRT3 (sirtuin 3)
- SIRT5 (sirtuin 5)
- SLC2A11 (solute carrier family 2 member 11)
- SLC35A1 (solute carrier family 35 member A1)
- SLC35E3 (solute carrier family 35 member E3)
- SLC43A1 (solute carrier family 43 member 1)
- STPG3 (sperm-tail PG-rich repeat containing 3)
- SWSAP1 (SWIM-type zinc finger 7 associated protein 1)
- TARS2 (threonyl-tRNA synthetase 2, mitochondrial)
- TATDN3 (TatD DNase domain containing 3)
- TCEANC (transcription elongation factor A N-terminal and central domain containing)
- TMCO6 (transmembrane and coiled-coil domains 6)
- TMEM42 (transmembrane protein 42)
- TMUB2 (transmembrane and ubiquitin like domain containing 2)
- TP53INP1 (tumor protein p53 inducible nuclear protein 1)
- TPM4 (tropomyosin 4)
- TRIM66 (tripartite motif containing 66)
- TTLL6 (tubulin tyrosine ligase like 6)
- TUT1 (terminal uridylyl transferase 1, U6 snRNA-specific)
- TYSND1 (trypsin like peroxisomal matrix peptidase 1)
- UBAP1 (ubiquitin associated protein 1)
- VMA22 (vacuolar ATPase assembly factor VMA22)
- VSIG10 (V-set and immunoglobulin domain containing 10)
- YWHAG (tyrosine 3-monooxygenase/tryptophan 5-monooxygenase activation protein gamma)
- ZBTB3 (zinc finger and BTB domain containing 3)
- ZBTB48 (zinc finger and BTB domain containing 48)
- ZKSCAN3 (zinc finger with KRAB and SCAN domains 3)
- ZNF18 (zinc finger protein 18)
- ZNF180 (zinc finger protein 180)
- ZNF182 (zinc finger protein 182)
- ZNF19 (zinc finger protein 19)
- ZNF211 (zinc finger protein 211)
- ZNF214 (zinc finger protein 214)
- ZNF225 (zinc finger protein 225)
- ZNF226 (zinc finger protein 226)
- ZNF302 (zinc finger protein 302)
- ZNF311 (zinc finger protein 311)
- ZNF396 (zinc finger protein 396)
- ZNF433 (zinc finger protein 433)
- ZNF439 (zinc finger protein 439)
- ZNF44 (zinc finger protein 44)
- ZNF491 (zinc finger protein 491)
- ZNF497 (zinc finger protein 497)
- ZNF517 (zinc finger protein 517)
- ZNF544 (zinc finger protein 544)
- ZNF546 (zinc finger protein 546)
- ZNF554 (zinc finger protein 554)
- ZNF585B (zinc finger protein 585B)
- ZNF594 (zinc finger protein 594)
- ZNF596 (zinc finger protein 596)
- ZNF599 (zinc finger protein 599)
- ZNF627 (zinc finger protein 627)
- ZNF69 (zinc finger protein 69)
- ZNF701 (zinc finger protein 701)
- ZNF717 (zinc finger protein 717)
- ZNF776 (zinc finger protein 776)
- ZNF788P (zinc finger family member 788, pseudogene)
- ZNF839 (zinc finger protein 839)
- ZNF844 (zinc finger protein 844)
- ZNF85 (zinc finger protein 85)
